AMP salvage
Macaca mulatta, Gene Ontology annotations

The chemical reactions and pathways resulting in the formation of adenosine monophosphate (AMP) from derivatives of it (either adenine, ADP or adenosine 3',5'-bisphosphate) without de novo synthesis.

Identifier: GO:0044209
Synonyms: adenosine monophosphate salvage; AMP biosynthetic process via salvage pathway
Parent terms: is a AMP biosynthetic process; is a purine ribonucleotide salvage
Aspect: biological process
Evidence codes: IEA electronic annotation

Genes annotated directly: involved in, IEA (6):
ADSL ADA ADSS1 HPRT1 APRT ADK
